Organism: Homo sapiens
Source: Enrichr library BioPlex 2017
Set type: proteins that physically interact with the named protein or belong to its complex
Resource: http://bioplex.hms.harvard.edu/

Genes (14):
AIFM1, APLNR, CD79B, IL13RA2, LRP1, NRG1, PDCD1, SLC22A6, SLC25A25, SLC2A12, SLC5A8, SYP, TMEM108, VSIG4

Set: SLC25A23
